Gene set: cytoplasmic side of plasma membrane
Species: Homo sapiens
Database: Harmonizome dataset GO Cellular Component Annotations 2025
Description: The leaflet the plasma membrane that faces the cytoplasm and any proteins embedded or anchored in it or attached to its surface. (Gene Ontology, GO_0009898)
Link: http://amigo.geneontology.org/amigo/term/GO:0009898
Set type: cellular component
Association: gene-cellular component associations from curated gene annotations
Measurement: association by literature curation

Genes (114):
PKP4, MYH9, MCF2L, HCK, PTP4A1, FRMD1, PGM5, TRAF6, SPTB, FER, ANK1, FZR1, CHUK, NCF1, SNX5, SNX18, LYN, TIRAP, TRAF3IP2, TH, CHMP4C, OSBPL2, CARMIL2, CDK16, JUP,
RGS8, DNAJA3, S100A6, SYAP1, RGS2, KCNIP1, PTEN, MYD88, RASA3, LDLRAP1, RGS1, KCNAB1, PLEKHA4, LITAF, DLG1, AP2S1, BIRC2, TRAF3, STAC3, SPTA1, FES, DSG1, NPHS2, MIEN1, FRMD6,
UBL4A, MTSS1, PPP3CA, AP2A2, MTSS2, PTPN4, TGM3, AJAP1, EPN3, MYZAP, ESYT3, STAC2, JAK3, NLRP10, TRADD, DIABLO, RNF31, NDUFAB1, SAMD10, CHMP4B, SOCS3, RACGAP1, CYLD, SYT6, NRAS,
TRAF5, ESYT2, ALOX15, SAMD12, CYTH1, CHMP7, PTPN7, GM2A, PRMT8, PTPN22, FARP1, JAK2, HTRA2, EFCAB7, AP2B1, IKBKB, AP2M1, RHOA, FERMT2, C2CD2L, MAP2K2, RASGRP4, STAC, CACNB4, KCNAB2,
TYK2, TANK, PTPN3, LILRB4, IQGAP1, FADD, GMNN, PALM, PTPRC, AP2A1, JAK1, RAB21, SHROOM4, AKAP5
